# Elevated expression in Sertoli cells (cell type)

Organism: Homo sapiens
Source: Human Protein Atlas

Genes (599):
- AARD: (cell type enhanced, 77.9 nCPM)
- ABCA8: (cell type enhanced, 618.7 nCPM)
- ACOX2: (cell type enhanced, 26.9 nCPM)
- ACSL4: (cell type enhanced, 452.8 nCPM)
- ACSM3: (cell type enhanced, 564.0 nCPM)
- ACSS1: (cell type enhanced, 196.9 nCPM)
- ADAM33: (cell type enhanced, 103.2 nCPM)
- ADGRL3: (cell type enhanced, 714.2 nCPM)
- ADK: (cell type enhanced, 1311.0 nCPM)
- ADORA1: (cell type enhanced, 28.8 nCPM)
- AFF2: (cell type enhanced, 170.2 nCPM)
- AGMO: (cell type enhanced, 90.3 nCPM)
- AK4P3: (cell type enhanced, 21.0 nCPM)
- AKAP12: (cell type enhanced, 794.3 nCPM)
- AKR1C8: (group enriched, 30.5 nCPM)
- AL354822.1: (cell type enhanced, 7.0 nCPM)
- ALG13: (cell type enhanced, 342.5 nCPM)
- ALKBH8: (cell type enhanced, 56.8 nCPM)
- AMHR2: (cell type enhanced, 25.3 nCPM)
- ANGEL1 (angel homolog 1): (cell type enhanced, 90.2 nCPM)
- ANKRD18A: (cell type enhanced, 475.4 nCPM)
- ANKRD18B: (cell type enhanced, 131.0 nCPM)
- ANKRD36B: (cell type enhanced, 198.2 nCPM)
- ANKRD36C: (cell type enhanced, 1194.0 nCPM)
- ANKS1A: (cell type enhanced, 841.0 nCPM)
- ANOS1: (cell type enhanced, 120.2 nCPM)
- ANTXRL: (group enriched, 20.4 nCPM)
- APOBEC3D: (cell type enhanced, 1.4 nCPM)
- APOBEC3G: (cell type enhanced, 60.8 nCPM)
- APPBP2: (cell type enhanced, 327.2 nCPM)
- APPL2: (cell type enhanced, 321.5 nCPM)
- AR: (cell type enhanced, 284.0 nCPM)
- ARAP2: (cell type enhanced, 494.4 nCPM)
- ARHGAP20: (cell type enhanced, 233.5 nCPM)
- ARHGEF3 (Rho guanine nucleotide exchange factor 3): (cell type enhanced, 857.3 nCPM)
- ARL15: (cell type enhanced, 2305.2 nCPM)
- ARMCX4: (cell type enhanced, 237.3 nCPM)
- ARNT2: (cell type enhanced, 188.5 nCPM)
- ASB9: (cell type enhanced, 41.3 nCPM)
- ASH2L: (cell type enhanced, 143.4 nCPM)
- ASPNAT: (cell type enhanced, 33.0 nCPM)
- ASTN2: (cell type enhanced, 977.8 nCPM)
- ATF7IP2: (cell type enhanced, 1021.0 nCPM)
- ATP2C1: (cell type enhanced, 505.3 nCPM)
- ATP8B2: (cell type enhanced, 113.2 nCPM)
- ATXN1L: (cell type enhanced, 97.1 nCPM)
- ATXN7L1: (cell type enhanced, 358.8 nCPM)
- ATXN7L2: (cell type enhanced, 18.5 nCPM)
- AWAT1: (cell type enhanced, 2.2 nCPM)
- AXL: (cell type enhanced, 177.0 nCPM)
- BBX: (cell type enhanced, 1932.1 nCPM)
- BCAT1: (cell type enhanced, 224.0 nCPM)
- BCL2L2-PABPN1 (BCL2L2-PABPN1 readthrough): (cell type enhanced, 75.0 nCPM)
- BEX1: (cell type enhanced, 259.2 nCPM)
- BOD1L1: (cell type enhanced, 428.0 nCPM)
- BORA: (cell type enhanced, 30.5 nCPM)
- BRICD5: (cell type enhanced, 18.6 nCPM)
- BRSK2: (cell type enhanced, 32.2 nCPM)
- BRWD3: (cell type enhanced, 501.5 nCPM)
- BTBD17: (cell type enhanced, 5.9 nCPM)
- BTNL8: (group enriched, 160.3 nCPM)
- BTRC: (cell type enhanced, 395.0 nCPM)
- BX004987.1: (cell type enhanced, 1.1 nCPM)
- C19orf18: (cell type enhanced, 41.9 nCPM)
- C1orf141: (cell type enhanced, 87.5 nCPM)
- C1QTNF2: (cell type enhanced, 7.1 nCPM)
- C3orf70: (cell type enhanced, 80.6 nCPM)
- C5orf63: (cell type enhanced, 58.0 nCPM)
- C6orf141: (cell type enhanced, 83.8 nCPM)
- CA8: (cell type enhanced, 501.2 nCPM)
- CACNB4: (cell type enhanced, 867.9 nCPM)
- CADM1: (cell type enhanced, 2066.8 nCPM)
- CALCB: (cell type enhanced, 23.0 nCPM)
- CAMK1 (calcium/calmodulin dependent protein kinase I): (cell type enhanced, 76.6 nCPM)
- CAMK2D: (cell type enhanced, 1041.8 nCPM)
- CAMKK1: (cell type enhanced, 91.0 nCPM)
- CAMSAP3 (calmodulin regulated spectrin associated protein family member 3): (cell type enhanced, 55.1 nCPM)
- CAND2 (cullin associated and neddylation dissociated 2 (putative)): (cell type enhanced, 37.7 nCPM)
- CARD10: (cell type enhanced, 45.2 nCPM)
- CARMIL1 (capping protein regulator and myosin 1 linker 1): (cell type enhanced, 1755.7 nCPM)
- CATSPER2 (cation channel sperm associated 2): (cell type enhanced, 144.0 nCPM)
- CCDC122: (cell type enhanced, 114.0 nCPM)
- CCDC141: (cell type enhanced, 94.8 nCPM)
- CCDC175: (cell type enhanced, 76.2 nCPM)
- CCDC68: (cell type enhanced, 163.0 nCPM)
- CCNJL: (cell type enhanced, 78.0 nCPM)
- CCSER1 (coiled-coil serine rich protein 1): (cell type enhanced, 4099.4 nCPM)
- CD300LG: (cell type enhanced, 17.8 nCPM)
- CDH2: (cell type enhanced, 734.0 nCPM)
- CDH23: (cell type enhanced, 119.2 nCPM)
- CDYL2: (cell type enhanced, 216.2 nCPM)
- CENPVL3: (cell type enhanced, 9.5 nCPM)
- CEP192: (cell type enhanced, 291.4 nCPM)
- CHODL: (cell type enhanced, 278.0 nCPM)
- CHST3: (cell type enhanced, 53.0 nCPM)
- CLCN2: (cell type enhanced, 34.2 nCPM)
- CLDN11: (cell type enhanced, 1.4 nCPM)
- CLEC12B: (group enriched, 77.5 nCPM)
- CLEC18A: (cell type enhanced, 2.8 nCPM)
- CLEC18B: (cell type enhanced, 25.9 nCPM)
- CLEC18C: (cell type enhanced, 9.8 nCPM)
- CLEC2D: (cell type enhanced, 319.4 nCPM)
- CLEC4M: (cell type enhanced, 12.8 nCPM)
- CMTR1: (cell type enhanced, 130.7 nCPM)
- CNNM1: (cell type enhanced, 160.2 nCPM)
- CNOT4: (cell type enhanced, 484.9 nCPM)
- COL1A2: (cell type enhanced, 780.7 nCPM)
- CORO2A: (cell type enhanced, 207.2 nCPM)
- CPNE5: (cell type enhanced, 215.3 nCPM)
- CPSF1: (cell type enhanced, 65.7 nCPM)
- CPSF4 (cleavage and polyadenylation specific factor 4): (cell type enhanced, 64.7 nCPM)
- CRB1: (cell type enhanced, 168.2 nCPM)
- CSDC2: (cell type enhanced, 77.9 nCPM)
- CSMD1: (cell type enhanced, 2669.3 nCPM)
- CSPP1: (cell type enhanced, 493.3 nCPM)
- CST9L: (group enriched, 43.7 nCPM)
- CTNNA2: (cell type enhanced, 1950.8 nCPM)
- CTNNAL1: (cell type enhanced, 356.0 nCPM)
- CTSV: (cell type enhanced, 249.2 nCPM)
- CYP39A1: (cell type enhanced, 92.7 nCPM)
- DCAF12L2: (cell type enhanced, 8.8 nCPM)
- DCAF8L2: (cell type enriched, 1306.0 nCPM)
- DCBLD2: (cell type enhanced, 478.7 nCPM)
- DDX10: (cell type enhanced, 308.1 nCPM)
- DEFB123: (group enriched, 229.5 nCPM)
- DHH (desert hedgehog signaling molecule): (group enriched, 40.7 nCPM)
- DIAPH2: (cell type enhanced, 1959.1 nCPM)
- DIPK1A: (cell type enhanced, 269.0 nCPM)
- DISP1: (cell type enhanced, 713.4 nCPM)
- DLGAP1: (cell type enhanced, 2068.6 nCPM)
- DMRT1: (cell type enhanced, 213.2 nCPM)
- DMRTC1: (cell type enhanced, 2.2 nCPM)
- DNAJC5G: (cell type enhanced, 44.8 nCPM)
- DNMT3B: (cell type enhanced, 61.9 nCPM)
- DOK7: (cell type enhanced, 18.7 nCPM)
- DPF1: (cell type enhanced, 24.9 nCPM)
- DPP6 (dipeptidyl peptidase like 6): (cell type enhanced, 1585.5 nCPM)
- DPY19L1: (cell type enhanced, 160.1 nCPM)
- DPY19L4: (cell type enhanced, 130.8 nCPM)
- DTX2: (cell type enhanced, 41.5 nCPM)
- DUXA: (cell type enhanced, 1.1 nCPM)
- EDRF1: (cell type enhanced, 175.0 nCPM)
- ELOVL2: (cell type enhanced, 90.2 nCPM)
- ENAH: (cell type enhanced, 614.7 nCPM)
- ENPP5: (cell type enhanced, 114.0 nCPM)
- ENSG00000256646: (cell type enhanced, 4.5 nCPM)
- ENSG00000258529: (cell type enhanced, 1.1 nCPM)
- ENSG00000268163: (cell type enhanced, 85.9 nCPM)
- ENSG00000269026: (cell type enhanced, 52.0 nCPM)
- ENSG00000273291: (cell type enhanced, 15.4 nCPM)
- ENSG00000286098: (cell type enhanced, 8.9 nCPM)
- ENTHD1: (cell type enhanced, 52.9 nCPM)
- EPB41L2: (cell type enhanced, 651.8 nCPM)
- EPB41L3: (cell type enhanced, 461.0 nCPM)
- EPHA4: (cell type enhanced, 555.7 nCPM)
- EPHB1: (cell type enhanced, 209.6 nCPM)
- EPPIN: (group enriched, 63.7 nCPM)
- EPPIN-WFDC6: (group enriched, 11.8 nCPM)
- EPX: (cell type enhanced, 3.9 nCPM)
- ERAS: (cell type enhanced, 3.4 nCPM)
- ERBB4: (cell type enhanced, 5848.0 nCPM)
- ESPN: (cell type enhanced, 157.8 nCPM)
- EXOC6: (cell type enhanced, 630.7 nCPM)
- F8: (group enriched, 83.9 nCPM)
- FAM110B: (cell type enhanced, 393.2 nCPM)
- FAM133A: (cell type enriched, 385.6 nCPM)
- FAM13B: (cell type enhanced, 485.9 nCPM)
- FAM153A: (cell type enhanced, 139.0 nCPM)
- FAM20A: (cell type enhanced, 171.5 nCPM)
- FAM221A: (cell type enhanced, 104.0 nCPM)
- FAM236A: (cell type enhanced, 24.5 nCPM)
- FAM236C: (cell type enriched, 9.8 nCPM)
- FAM236D: (cell type enriched, 6.5 nCPM)
- FATE1: (group enriched, 311.6 nCPM)
- FBLN2: (cell type enhanced, 73.7 nCPM)
- FBN3: (cell type enhanced, 17.7 nCPM)
- FBRSL1: (cell type enhanced, 106.1 nCPM)
- FBXL19: (cell type enhanced, 34.5 nCPM)
- FBXL20: (cell type enhanced, 529.4 nCPM)
- FBXO21: (cell type enhanced, 329.5 nCPM)
- FDXR: (cell type enhanced, 70.7 nCPM)
- FHIT: (cell type enhanced, 2162.7 nCPM)
- FLVCR2: (cell type enhanced, 88.2 nCPM)
- FOXD4L1: (cell type enhanced, 1.1 nCPM)
- FOXR2: (group enriched, 5.9 nCPM)
- FRMPD1: (group enriched, 200.0 nCPM)
- FSBP: (cell type enhanced, 3.4 nCPM)
- FSHR: (cell type enhanced, 470.2 nCPM)
- FXYD6: (cell type enhanced, 3.2 nCPM)
- GAB3: (cell type enhanced, 111.4 nCPM)
- GABRA6: (group enriched, 23.7 nCPM)
- GALNT18: (cell type enhanced, 408.3 nCPM)
- GAS7: (cell type enhanced, 279.2 nCPM)
- GATA4: (cell type enhanced, 14.4 nCPM)
- GATA5: (cell type enhanced, 40.2 nCPM)
- GEN1: (cell type enhanced, 82.3 nCPM)
- GLB1L3: (cell type enhanced, 13.7 nCPM)
- GNG2: (cell type enhanced, 447.0 nCPM)
- GNG7: (cell type enhanced, 321.9 nCPM)
- GOLGA8B: (cell type enhanced, 188.6 nCPM)
- GPC5: (cell type enhanced, 3976.8 nCPM)
- GPR137C: (cell type enhanced, 99.8 nCPM)
- GPR149: (cell type enhanced, 26.3 nCPM)
- GPR176: (cell type enhanced, 43.1 nCPM)
- GPR55 (G protein-coupled receptor 55): (group enriched, 56.0 nCPM)
- GRB14: (cell type enhanced, 253.5 nCPM)
- GREB1: (cell type enhanced, 146.5 nCPM)
- GRID1: (cell type enhanced, 172.1 nCPM)
- GRIN2C: (cell type enhanced, 33.1 nCPM)
- GRPR: (cell type enhanced, 2.5 nCPM)
- GSE1: (cell type enhanced, 519.5 nCPM)
- HECW2 (HECT, C2 and WW domain containing E3 ubiquitin protein ligase 2): (cell type enhanced, 382.9 nCPM)
- HEG1: (cell type enhanced, 172.5 nCPM)
- HELZ: (cell type enhanced, 613.2 nCPM)
- HESX1: (cell type enhanced, 18.7 nCPM)
- HEYL: (cell type enhanced, 41.3 nCPM)
- HFM1: (cell type enhanced, 100.4 nCPM)
- HIBCH: (cell type enhanced, 572.8 nCPM)
- HLTF: (cell type enhanced, 329.4 nCPM)
- HMGCLL1: (cell type enhanced, 117.0 nCPM)
- HMGN5 (high mobility group nucleosome binding domain 5): (cell type enhanced, 409.5 nCPM)
- HPRT1: (cell type enhanced, 397.3 nCPM)
- HPS4: (cell type enhanced, 128.6 nCPM)
- HTR1B: (cell type enhanced, 1.1 nCPM)
- HTR3B: (cell type enhanced, 2.2 nCPM)
- IFFO1: (cell type enhanced, 34.8 nCPM)
- IFI27L1: (cell type enhanced, 82.9 nCPM)
- IFRD1: (cell type enhanced, 52.0 nCPM)
- IGSF9B: (cell type enhanced, 148.4 nCPM)
- IL15RA: (cell type enhanced, 55.4 nCPM)
- ILDR2: (cell type enhanced, 186.8 nCPM)
- INHA: (cell type enhanced, 61.6 nCPM)
- INHBB: (cell type enhanced, 32.1 nCPM)
- INSRR (insulin receptor related receptor): (cell type enhanced, 10.1 nCPM)
- INTS6L: (cell type enhanced, 239.2 nCPM)
- IPO11: (cell type enhanced, 189.6 nCPM)
- IQSEC1: (cell type enhanced, 371.7 nCPM)
- ISYNA1: (cell type enhanced, 299.1 nCPM)
- ITFG1 (integrin alpha FG-GAP repeat containing 1): (cell type enhanced, 1253.7 nCPM)
- ITPR3: (cell type enhanced, 176.3 nCPM)
- JAM2: (cell type enhanced, 322.1 nCPM)
- JAM3: (cell type enhanced, 203.9 nCPM)
- JAZF1: (cell type enhanced, 962.7 nCPM)
- JCAD: (cell type enhanced, 213.8 nCPM)
- KAT2A: (cell type enhanced, 115.2 nCPM)
- KCNG1: (cell type enhanced, 19.4 nCPM)
- KCNH2: (cell type enhanced, 67.5 nCPM)
- KCNH8: (cell type enhanced, 233.7 nCPM)
- KCNK13: (cell type enhanced, 300.1 nCPM)
- KCTD13: (group enriched, 133.9 nCPM)
- KCTD8: (cell type enhanced, 586.2 nCPM)
- KDM4D: (cell type enhanced, 31.4 nCPM)
- KEL: (group enriched, 22.8 nCPM)
- KIAA1210: (cell type enriched, 218.5 nCPM)
- KIAA1958: (cell type enhanced, 704.0 nCPM)
- KIF5C: (cell type enhanced, 275.8 nCPM)
- KLF8 (KLF transcription factor 8): (cell type enhanced, 52.8 nCPM)
- KLHL4: (cell type enhanced, 405.5 nCPM)
- KLHL42: (cell type enhanced, 194.5 nCPM)
- KLHL7: (cell type enhanced, 322.5 nCPM)
- KRTAP5-10 (keratin associated protein 5-10): (cell type enhanced, 1.1 nCPM)
- L3MBTL4: (cell type enhanced, 1133.3 nCPM)
- LAMA1: (cell type enhanced, 612.3 nCPM)
- LAS1L: (cell type enhanced, 111.4 nCPM)
- LBHD2: (cell type enhanced, 2.3 nCPM)
- LCNL1: (cell type enhanced, 36.4 nCPM)
- LGSN: (cell type enhanced, 5.3 nCPM)
- LMBR1: (cell type enhanced, 690.4 nCPM)
- LMBR1L: (cell type enhanced, 109.9 nCPM)
- LOXL4: (cell type enhanced, 23.5 nCPM)
- LPAR3: (cell type enhanced, 122.0 nCPM)
- LRGUK: (cell type enhanced, 154.8 nCPM)
- LRP8: (group enriched, 199.3 nCPM)
- LRRC75B: (cell type enhanced, 42.7 nCPM)
- LRRN1 (leucine rich repeat neuronal 1): (cell type enhanced, 105.8 nCPM)
- LRRN3: (cell type enhanced, 120.9 nCPM)
- LYPD6B: (cell type enhanced, 163.5 nCPM)
- LZTS1: (cell type enhanced, 27.6 nCPM)
- MACROH2A2: (cell type enhanced, 111.1 nCPM)
- MAGEB1 (MAGE family member B1): (group enriched, 13.6 nCPM)
- MAGEB3: (cell type enhanced, 13.0 nCPM)
- MAGEB4: (group enriched, 1.1 nCPM)
- MAGED1: (cell type enhanced, 480.3 nCPM)
- MALRD1 (MAM and LDL receptor class A domain containing 1): (cell type enhanced, 181.0 nCPM)
- MAMLD1: (cell type enhanced, 370.7 nCPM)
- MANSC4 (MANSC domain containing 4): (cell type enhanced, 31.3 nCPM)
- MAP1B: (cell type enhanced, 551.0 nCPM)
- MAP3K21: (cell type enhanced, 243.4 nCPM)
- MAP7D3: (cell type enhanced, 106.2 nCPM)
- MAPKBP1: (cell type enhanced, 216.1 nCPM)
- MARK4: (cell type enhanced, 327.7 nCPM)
- MBNL3: (cell type enhanced, 201.7 nCPM)
- MCF2: (cell type enhanced, 378.7 nCPM)
- ME1 (malic enzyme 1): (cell type enhanced, 535.9 nCPM)
- MED25: (cell type enhanced, 155.4 nCPM)
- MEI4: (cell type enhanced, 85.0 nCPM)
- MELK: (cell type enhanced, 117.6 nCPM)
- MFSD2A: (cell type enhanced, 102.7 nCPM)
- MICAL2: (cell type enhanced, 487.2 nCPM)
- MLXIPL: (cell type enhanced, 96.7 nCPM)
- MMD2: (cell type enhanced, 442.5 nCPM)
- MMP28: (cell type enhanced, 23.0 nCPM)
- MOV10: (cell type enhanced, 144.1 nCPM)
- MRO: (cell type enhanced, 103.7 nCPM)
- MSGN1: (cell type enhanced, 1.1 nCPM)
- MTARC2: (cell type enhanced, 131.3 nCPM)
- MTCL1: (cell type enhanced, 216.6 nCPM)
- MTCL2: (cell type enhanced, 184.4 nCPM)
- MTCP1: (cell type enriched, 769.8 nCPM)
- MTF2: (cell type enhanced, 284.8 nCPM)
- MTHFD1L: (cell type enhanced, 434.0 nCPM)
- MTM1 (myotubularin 1): (cell type enhanced, 189.5 nCPM)
- MTMR11: (cell type enhanced, 38.7 nCPM)
- MTMR4: (cell type enhanced, 117.8 nCPM)
- MYBPHL: (cell type enhanced, 4.0 nCPM)
- MYEF2: (cell type enhanced, 216.5 nCPM)
- MYLK3: (cell type enhanced, 112.4 nCPM)
- MYO10: (cell type enhanced, 605.9 nCPM)
- MYO7A (myosin VIIA): (cell type enhanced, 131.3 nCPM)
- MYO9B: (cell type enhanced, 406.2 nCPM)
- NANOGP8: (group enriched, 3.4 nCPM)
- NAV1: (cell type enhanced, 292.8 nCPM)
- NBPF10: (cell type enhanced, 36.2 nCPM)
- NBPF14: (cell type enhanced, 88.0 nCPM)
- NBPF26 (NBPF member 26): (cell type enhanced, 72.7 nCPM)
- NBPF9: (cell type enhanced, 26.8 nCPM)
- NCAM2: (cell type enhanced, 1315.1 nCPM)
- NCAPD3: (cell type enhanced, 99.1 nCPM)
- NCOA2: (cell type enhanced, 1563.8 nCPM)
- NDRG4: (cell type enhanced, 196.3 nCPM)
- NECTIN3: (cell type enhanced, 317.0 nCPM)
- NELFA: (cell type enhanced, 204.2 nCPM)
- NHS: (cell type enhanced, 743.1 nCPM)
- NHSL2: (cell type enhanced, 105.8 nCPM)
- NINJ2: (cell type enhanced, 51.3 nCPM)
- NINL: (cell type enhanced, 191.1 nCPM)
- NKX2-8: (cell type enhanced, 10.8 nCPM)
- NMNAT2: (cell type enhanced, 251.7 nCPM)
- NMT2: (cell type enhanced, 205.2 nCPM)
- NMUR2: (cell type enhanced, 17.4 nCPM)
- NOSTRIN: (cell type enhanced, 144.4 nCPM)
- NOX3: (cell type enhanced, 2.2 nCPM)
- NPIPB9: (cell type enhanced, 1.2 nCPM)
- NPPB: (group enriched, 35.4 nCPM)
- NR0B1: (cell type enhanced, 47.5 nCPM)
- NR5A1: (cell type enhanced, 17.2 nCPM)
- NR6A1: (cell type enhanced, 924.6 nCPM)
- NSUN3: (cell type enhanced, 142.5 nCPM)
- NT5DC4: (cell type enhanced, 5.6 nCPM)
- NTMT2: (cell type enhanced, 1.1 nCPM)
- NUDT10: (cell type enhanced, 30.6 nCPM)
- NUDT11: (cell type enhanced, 50.5 nCPM)
- NUP205: (cell type enhanced, 106.2 nCPM)
- NUP62CL: (cell type enhanced, 98.8 nCPM)
- NXF3: (cell type enriched, 249.3 nCPM)
- NYAP1: (cell type enhanced, 32.6 nCPM)
- OBP2B: (cell type enhanced, 13.2 nCPM)
- OCRL: (cell type enhanced, 88.6 nCPM)
- OOSP3: (cell type enhanced, 8.4 nCPM)
- OR10G4: (cell type enhanced, 1.7 nCPM)
- OR11H4: (cell type enhanced, 1.1 nCPM)
- OR2C3: (cell type enhanced, 3.6 nCPM)
- OR2L2: (cell type enhanced, 3.4 nCPM)
- OR3A2: (cell type enhanced, 41.7 nCPM)
- OR3A3: (cell type enhanced, 1.1 nCPM)
- OR6A2: (cell type enhanced, 6.2 nCPM)
- OR7A17: (cell type enhanced, 2.2 nCPM)
- OR7C1: (cell type enhanced, 21.0 nCPM)
- OR8D4: (cell type enhanced, 18.5 nCPM)
- OR9Q1: (cell type enhanced, 16.3 nCPM)
- OR9Q2: (cell type enriched, 3.4 nCPM)
- ORC6: (cell type enhanced, 39.9 nCPM)
- OSBPL10: (cell type enhanced, 649.7 nCPM)
- OSBPL11: (cell type enhanced, 161.1 nCPM)
- P2RX6: (cell type enhanced, 14.5 nCPM)
- PABIR2 (PABIR family member 2): (cell type enhanced, 134.4 nCPM)
- PABIR3: (cell type enhanced, 151.8 nCPM)
- PACRG: (cell type enhanced, 569.5 nCPM)
- PAK3: (cell type enhanced, 877.4 nCPM)
- PARP11: (cell type enhanced, 136.0 nCPM)
- PCDHB9: (cell type enhanced, 9.5 nCPM)
- PCDHGA1: (cell type enhanced, 13.7 nCPM)
- PCSK5: (cell type enhanced, 532.0 nCPM)
- PCSK6: (cell type enhanced, 257.4 nCPM)
- PCYT1B: (cell type enhanced, 36.4 nCPM)
- PDK3: (cell type enhanced, 335.0 nCPM)
- PEAK1: (cell type enhanced, 841.6 nCPM)
- PFKFB4: (cell type enhanced, 177.7 nCPM)
- PHF24: (cell type enhanced, 50.5 nCPM)
- PHKA2: (cell type enhanced, 161.2 nCPM)
- PIK3C2A: (cell type enhanced, 550.5 nCPM)
- PIP5K1B: (cell type enhanced, 699.2 nCPM)
- PKD1L3 (polycystin 1 like 3, transient receptor potential channel interacting): (group enriched, 63.7 nCPM)
- PLCD1: (cell type enhanced, 88.8 nCPM)
- PLCH1: (cell type enhanced, 246.2 nCPM)
- PLEKHG1: (cell type enhanced, 508.3 nCPM)
- PLPP4: (cell type enhanced, 41.8 nCPM)
- PLSCR4: (cell type enhanced, 267.2 nCPM)
- PNCK: (cell type enhanced, 49.3 nCPM)
- PNMA3: (cell type enhanced, 81.7 nCPM)
- POLI: (cell type enhanced, 92.7 nCPM)
- POLQ: (cell type enhanced, 91.7 nCPM)
- POMT2: (cell type enhanced, 115.4 nCPM)
- POT1 (protection of telomeres 1): (cell type enhanced, 140.5 nCPM)
- POU4F1: (cell type enhanced, 2.2 nCPM)
- PPEF1 (protein phosphatase with EF-hand domain 1): (cell type enhanced, 19.9 nCPM)
- PPIP5K1: (cell type enhanced, 125.0 nCPM)
- PPM1K: (cell type enhanced, 204.1 nCPM)
- PPP1R14C: (cell type enhanced, 109.8 nCPM)
- PRAME: (cell type enhanced, 4.0 nCPM)
- PREP: (cell type enhanced, 192.8 nCPM)
- PRKAR2B: (cell type enhanced, 267.1 nCPM)
- PRKCB: (cell type enhanced, 660.0 nCPM)
- PRKD1: (cell type enhanced, 1511.7 nCPM)
- PRKN: (cell type enhanced, 1217.4 nCPM)
- PRMT8: (cell type enhanced, 33.3 nCPM)
- PRND: (cell type enriched, 99.8 nCPM)
- PTPN4: (cell type enhanced, 463.6 nCPM)
- PTPN7: (cell type enhanced, 79.4 nCPM)
- PWWP3B: (cell type enhanced, 265.2 nCPM)
- R3HDM1: (cell type enhanced, 645.7 nCPM)
- RAB40AL: (cell type enriched, 2.8 nCPM)
- RAG1: (cell type enhanced, 11.2 nCPM)
- RANBP3L: (cell type enhanced, 143.1 nCPM)
- RAPGEF5: (cell type enhanced, 322.3 nCPM)
- RBM41: (cell type enhanced, 342.9 nCPM)
- RBM45: (cell type enhanced, 59.3 nCPM)
- REEP1: (cell type enhanced, 739.4 nCPM)
- REN: (cell type enhanced, 13.7 nCPM)
- REPS1: (cell type enhanced, 444.5 nCPM)
- RFT1: (cell type enhanced, 30.0 nCPM)
- RHBDL2: (cell type enhanced, 108.7 nCPM)
- RHOXF1: (cell type enhanced, 42.0 nCPM)
- RHOXF1P3: (cell type enhanced, 9.8 nCPM)
- RIMS4: (cell type enhanced, 22.1 nCPM)
- RIPOR3: (cell type enhanced, 97.3 nCPM)
- RNF111: (cell type enhanced, 821.8 nCPM)
- RNF157 (ring finger protein 157): (cell type enhanced, 97.1 nCPM)
- RNF38: (cell type enhanced, 585.3 nCPM)
- ROBO2: (cell type enhanced, 758.3 nCPM)
- RPS6KC1: (cell type enhanced, 628.4 nCPM)
- RTL4: (cell type enhanced, 7.0 nCPM)
- RTL9: (cell type enriched, 225.7 nCPM)
- RUFY3: (cell type enhanced, 922.5 nCPM)
- RUNX1T1: (cell type enhanced, 311.4 nCPM)
- SALL4 (spalt like transcription factor 4): (cell type enhanced, 22.7 nCPM)
- SAMD5: (cell type enhanced, 643.8 nCPM)
- SATL1: (cell type enhanced, 28.0 nCPM)
- SCAP: (cell type enhanced, 210.9 nCPM)
- SCGB2B2: (cell type enhanced, 156.2 nCPM)
- SCML1: (cell type enhanced, 689.3 nCPM)
- SCN9A: (cell type enhanced, 810.0 nCPM)
- SCRG1: (cell type enhanced, 109.2 nCPM)
- SDK2: (cell type enhanced, 221.2 nCPM)
- SEC14L4: (cell type enhanced, 51.3 nCPM)
- SEC14L6: (cell type enhanced, 42.9 nCPM)
- SEMA3C (semaphorin 3C): (cell type enhanced, 460.2 nCPM)
- SEMA6C (semaphorin 6C): (cell type enhanced, 74.5 nCPM)
- SEPTIN14: (cell type enriched, 599.3 nCPM)
- SEPTIN6 (septin 6): (cell type enhanced, 476.5 nCPM)
- SERINC5: (cell type enhanced, 709.6 nCPM)
- SERPINA5: (cell type enhanced, 9.6 nCPM)
- SETDB2: (cell type enhanced, 125.7 nCPM)
- SGCE: (cell type enhanced, 283.6 nCPM)
- SGIP1: (cell type enhanced, 646.9 nCPM)
- SH3TC2: (cell type enhanced, 156.6 nCPM)
- SHC4: (cell type enhanced, 243.0 nCPM)
- SHE: (cell type enhanced, 52.7 nCPM)
- SHOC1: (cell type enhanced, 373.1 nCPM)
- SIMC1: (cell type enhanced, 185.4 nCPM)
- SLAIN1: (cell type enhanced, 219.8 nCPM)
- SLC1A6: (cell type enhanced, 41.7 nCPM)
- SLC25A21: (group enriched, 1023.1 nCPM)
- SLC25A45 (solute carrier family 25 member 45): (cell type enhanced, 58.1 nCPM)
- SLC27A6: (cell type enhanced, 156.6 nCPM)
- SLC30A3: (cell type enhanced, 63.2 nCPM)
- SLC35G2: (cell type enhanced, 107.4 nCPM)
- SLC41A2: (cell type enhanced, 250.5 nCPM)
- SLC46A3: (cell type enhanced, 86.3 nCPM)
- SLC52A3: (cell type enhanced, 42.5 nCPM)
- SLC9C2: (cell type enhanced, 121.1 nCPM)
- SLF1: (cell type enhanced, 147.0 nCPM)
- SLF2: (cell type enhanced, 374.4 nCPM)
- SMARCA1: (cell type enhanced, 487.5 nCPM)
- SMC6: (cell type enhanced, 530.0 nCPM)
- SMIM10 (small integral membrane protein 10): (cell type enhanced, 59.2 nCPM)
- SMIM10L2A: (cell type enhanced, 8.7 nCPM)
- SMIM10L2B: (cell type enhanced, 9.3 nCPM)
- SMOC1: (cell type enhanced, 278.8 nCPM)
- SPAAR: (cell type enhanced, 178.8 nCPM)
- SPDYE11: (group enriched, 1.1 nCPM)
- SPDYE17: (cell type enhanced, 22.4 nCPM)
- SPDYE18: (cell type enhanced, 110.9 nCPM)
- SPESP1-NOX5: (cell type enhanced, 9.8 nCPM)
- SPOCK1: (cell type enhanced, 657.8 nCPM)
- SPTLC3: (cell type enhanced, 154.2 nCPM)
- SRPK2: (cell type enhanced, 1647.0 nCPM)
- SRY (sex determining region Y): (group enriched, 10.9 nCPM)
- SS18: (cell type enhanced, 369.0 nCPM)
- SSTR3: (cell type enhanced, 6.0 nCPM)
- ST6GAL2: (cell type enhanced, 151.4 nCPM)
- STARD3: (cell type enhanced, 100.0 nCPM)
- STARD9: (cell type enhanced, 262.4 nCPM)
- STK10: (cell type enhanced, 269.6 nCPM)
- STK11IP: (cell type enhanced, 70.0 nCPM)
- STMND1: (cell type enhanced, 50.6 nCPM)
- SUPT20HL2: (cell type enhanced, 2.8 nCPM)
- SUSD3: (cell type enhanced, 100.9 nCPM)
- SYNE1: (cell type enhanced, 1317.9 nCPM)
- SYNE2: (cell type enhanced, 2034.3 nCPM)
- SYNE3: (cell type enhanced, 121.2 nCPM)
- SYNPO2: (cell type enhanced, 588.3 nCPM)
- SYTL4: (cell type enhanced, 188.5 nCPM)
- TAB3: (cell type enhanced, 258.5 nCPM)
- TAF3: (cell type enhanced, 430.4 nCPM)
- TAF7L: (cell type enriched, 256.1 nCPM)
- TANC2: (cell type enhanced, 1433.0 nCPM)
- TANGO6: (cell type enhanced, 218.8 nCPM)
- TBC1D8B (TBC1 domain family member 8B): (cell type enhanced, 128.3 nCPM)
- TBX22: (group enriched, 8.2 nCPM)
- TCEAL2: (cell type enhanced, 94.5 nCPM)
- TCEAL5: (cell type enhanced, 110.8 nCPM)
- TCEAL6: (cell type enhanced, 43.3 nCPM)
- TENT5D (terminal nucleotidyltransferase 5D): (cell type enhanced, 7.0 nCPM)
- TMEM130: (cell type enhanced, 62.6 nCPM)
- TMEM135: (cell type enhanced, 561.3 nCPM)
- TMEM163: (cell type enhanced, 305.0 nCPM)
- TMEM181: (cell type enhanced, 389.6 nCPM)
- TMEM185A: (cell type enhanced, 60.3 nCPM)
- TMEM200B: (cell type enhanced, 8.2 nCPM)
- TMEM229A: (cell type enhanced, 8.2 nCPM)
- TMEM26: (cell type enhanced, 63.0 nCPM)
- TMEM267: (cell type enhanced, 118.2 nCPM)
- TMEM278 (transmembrane protein 278): (cell type enhanced, 2.8 nCPM)
- TMSB15B: (cell type enhanced, 12.9 nCPM)
- TNIK (TRAF2 and NCK interacting kinase): (cell type enhanced, 1052.7 nCPM)
- TOX: (cell type enhanced, 787.2 nCPM)
- TOX2: (cell type enhanced, 175.9 nCPM)
- TPRX1: (cell type enhanced, 2.2 nCPM)
- TPTE: (cell type enhanced, 1.4 nCPM)
- TPTE2: (cell type enhanced, 27.2 nCPM)
- TRERF1: (cell type enhanced, 540.1 nCPM)
- TRIM16: (cell type enhanced, 44.0 nCPM)
- TRIT1: (cell type enhanced, 118.2 nCPM)
- TRPC5OS: (cell type enriched, 127.3 nCPM)
- TRPV3: (cell type enhanced, 13.7 nCPM)
- TTC39C: (cell type enhanced, 540.6 nCPM)
- TTC8: (cell type enhanced, 339.2 nCPM)
- TTYH2: (cell type enhanced, 51.3 nCPM)
- TUBB4A: (cell type enhanced, 26.8 nCPM)
- UBR3: (cell type enhanced, 853.7 nCPM)
- UBTD1 (ubiquitin domain containing 1): (cell type enhanced, 113.7 nCPM)
- UCN: (cell type enhanced, 9.0 nCPM)
- UGT3A2: (cell type enhanced, 5.6 nCPM)
- UNC5C: (cell type enhanced, 464.5 nCPM)
- UNC80: (cell type enhanced, 806.8 nCPM)
- USP37: (cell type enhanced, 277.9 nCPM)
- USP9Y: (cell type enhanced, 603.4 nCPM)
- UTY: (cell type enhanced, 663.6 nCPM)
- VASH1: (cell type enhanced, 59.6 nCPM)
- VIPAS39: (cell type enhanced, 76.0 nCPM)
- VPS33B: (cell type enhanced, 2.5 nCPM)
- VSIG1: (cell type enhanced, 106.8 nCPM)
- VSIG10: (cell type enhanced, 158.9 nCPM)
- VSTM4: (cell type enhanced, 78.2 nCPM)
- WHRN: (cell type enhanced, 201.5 nCPM)
- WIPF3: (cell type enhanced, 492.0 nCPM)
- WNK3: (cell type enhanced, 724.1 nCPM)
- WT1: (cell type enhanced, 349.8 nCPM)
- ZBTB26: (cell type enhanced, 43.1 nCPM)
- ZBTB7C: (cell type enhanced, 552.3 nCPM)
- ZCCHC18 (zinc finger CCHC-type containing 18): (cell type enhanced, 3.9 nCPM)
- ZDHHC14 (zDHHC palmitoyltransferase 14): (cell type enhanced, 395.8 nCPM)
- ZFYVE28: (cell type enhanced, 211.0 nCPM)
- ZMYM3: (cell type enhanced, 101.3 nCPM)
- ZNF117: (cell type enhanced, 81.7 nCPM)
- ZNF160: (cell type enhanced, 122.8 nCPM)
- ZNF208: (cell type enhanced, 153.1 nCPM)
- ZNF275: (cell type enhanced, 46.6 nCPM)
- ZNF385B (zinc finger protein 385B): (cell type enhanced, 1126.9 nCPM)
- ZNF385C: (cell type enhanced, 55.1 nCPM)
- ZNF431 (zinc finger protein 431): (cell type enhanced, 516.5 nCPM)
- ZNF518A: (cell type enhanced, 684.9 nCPM)
- ZNF527: (cell type enhanced, 19.3 nCPM)
- ZNF536: (cell type enhanced, 377.2 nCPM)
- ZNF560: (cell type enhanced, 22.5 nCPM)
- ZNF563: (cell type enhanced, 49.9 nCPM)
- ZNF587B: (cell type enhanced, 1.1 nCPM)
- ZNF648: (cell type enhanced, 1.1 nCPM)
- ZNF69: (cell type enhanced, 115.1 nCPM)
- ZNF711: (cell type enriched, 451.8 nCPM)
- ZNF718: (cell type enhanced, 170.5 nCPM)
- ZNF728: (cell type enhanced, 10.6 nCPM)
- ZNF765: (cell type enhanced, 69.6 nCPM)
- ZNF793: (cell type enhanced, 76.2 nCPM)
- ZNF831: (cell type enhanced, 26.0 nCPM)
- ZRANB3: (cell type enhanced, 263.9 nCPM)
- ZSCAN26: (cell type enhanced, 1.1 nCPM)
- ZYG11A: (cell type enhanced, 13.2 nCPM)
